# GO0015459 potassium channel regulator activity

Organism: Homo sapiens
Source: miEAA, miRWalk GO mature

microRNAs (16):
- hsa-let-7b-5p
- hsa-miR-1-3p
- hsa-miR-100-5p
- hsa-miR-10a-5p
- hsa-miR-124-3p
- hsa-miR-125b-5p
- hsa-miR-142-3p
- hsa-miR-16-5p
- hsa-miR-192-5p
- hsa-miR-21-5p
- hsa-miR-215-5p
- hsa-miR-320a-3p
- hsa-miR-324-5p
- hsa-miR-361-3p
- hsa-miR-451a
- hsa-miR-92a-3p
